Organism: Homo sapiens
Source: miEAA, NPInter mature

microRNAs (80):
- hsa-miR-145-3p
- hsa-miR-532-3p
- hsa-miR-708-3p
- hsa-miR-18a-3p
- hsa-miR-526b-3p
- hsa-miR-548b-3p
- hsa-miR-548w
- hsa-miR-520d-5p
- hsa-miR-2115-3p
- hsa-miR-3142
- hsa-miR-548x-3p
- hsa-miR-365a-3p
- hsa-miR-106b-3p
- hsa-miR-559
- hsa-miR-299-3p
- hsa-miR-570-3p
- hsa-miR-4644
- hsa-miR-936
- hsa-miR-3176
- hsa-miR-892c-3p
- hsa-miR-7-2-3p
- hsa-miR-6835-3p
- hsa-miR-151a-3p
- hsa-miR-576-3p
- hsa-miR-516a-3p
- hsa-miR-495-3p
- hsa-miR-551b-3p
- hsa-miR-32-3p
- hsa-miR-130a-3p
- hsa-miR-4259
- hsa-miR-23b-3p
- hsa-miR-16-1-3p
- hsa-miR-1226-3p
- hsa-miR-3163
- hsa-miR-4676-3p
- hsa-miR-4328
- hsa-miR-3168
- hsa-miR-423-5p
- hsa-miR-218-1-3p
- hsa-miR-636
- hsa-miR-548a-5p
- hsa-miR-148a-3p
- hsa-miR-578
- hsa-miR-29b-1-5p
- hsa-miR-365b-3p
- hsa-miR-103a-2-5p
- hsa-miR-4326
- hsa-miR-548c-3p
- hsa-miR-21-3p
- hsa-miR-3154
- hsa-miR-3182
- hsa-miR-212-5p
- hsa-miR-2113
- hsa-miR-20b-3p
- hsa-miR-18b-5p
- hsa-miR-106a-3p
- hsa-miR-10a-3p
- hsa-miR-577
- hsa-miR-765
- hsa-miR-452-3p
- hsa-miR-516b-3p
- hsa-miR-548p
- hsa-miR-3065-3p
- hsa-miR-548j-5p
- hsa-miR-548i
- hsa-miR-203a-3p
- hsa-miR-5195-3p
- hsa-miR-19b-1-5p
- hsa-miR-382-5p
- hsa-miR-23a-3p
- hsa-miR-93-3p
- hsa-miR-548d-3p
- hsa-miR-1914-3p
- hsa-miR-519d-3p
- hsa-miR-548h-5p
- hsa-miR-384
- hsa-miR-7-1-3p
- hsa-miR-1321
- hsa-miR-590-3p
- hsa-miR-520f-3p

microRNA set: ATXN2
